Nfrkb (nuclear factor related to kappa B binding protein)
Mus musculus, RegNetwork

Targets (10):
Actl6a, Actr5, Actr8, Helq, Ino80, Mcrs1, Pou5f1, Ruvbl1, Uchl5, Yy1
